GO term: zinc ion import across plasma membrane
Species: Pseudomonas aeruginosa PAO1
Database: Gene Ontology annotations
Description: The directed movement of zinc(2+) ions from outside of a cell, across the plasma membrane and into the cytosol.
Identifier: GO:0071578
Synonyms: zinc II ion plasma membrane import; zinc II ion transmembrane import; zinc import; zinc ion import into cell; zinc uptake
Parent terms: is a zinc ion transmembrane transport; is a inorganic cation import across plasma membrane
Aspect: biological process
Evidence codes: IBA biological aspect of ancestor

Genes annotated directly (1):
- znuB (zinc ABC transporter permease): involved in, IBA
